Organism: Homo sapiens
Source: Harmonizome dataset Pathway Commons Protein-Protein Interactions
Set type: interacting protein
Association: protein-protein associations from low-throughput or high-throughput protein-protein interaction data
Measurement: association by data aggregation

Genes (57):
AHCYL1, AHCYL2, AP3M1, ARHGEF10, BCR, BOP1, C11orf58, CRTAP, CSNK2A1, CSNK2A2, CSNK2B, CTNND1, CUL4B, DKC1, DMWD, EIF3A, EIF3H, ELAVL1, GPN1, GPN3, IWS1, KDM4A, MYCBP2, NAF1, NELFE,
NHP2, NOP10, P3H1, PABIR2, PHLPP1, PHLPP2, POLR2G, POLR2I, PPIB, PPP1R9A, PPP1R9B, PSME3, RAD51AP1, SET, STK11, SUPT6H, TARBP1, TCOF1, TP53, TRMT11, UBC, UBR5, USP1, USP12, WDR20,
WDR48, WDR70, WRN, YLPM1, ZBTB2, ZBTB33, ZNF639

Gene list: SHQ1
SHQ1, H/ACA ribonucleoprotein assembly factor. SHQ1 assists in the assembly of H/ACA-box ribonucleoproteins that function in the processing of ribosomal RNAs, modification of spliceosomal small nuclear RNAs, and stabilization of telomerase (see MIM 602322) (Grozdanov et al., 2009 [PubMed 19383767]).[supplied by OMIM, Dec 2010] (NCBI Entrez Gene Database, 55164)
Link: http://www.ncbi.nlm.nih.gov/gene/55164
